decreased amygdala size
Mus musculus, Mouse Genome Informatics, Mammalian Phenotype annotations of single-gene genotypes

reduced size of the almond-shaped body of basal nuclei anterior to the inferior horn of the lateral ventricle of the brain, within the temporal lobe; this area is involved in aggression and fear responses

Identifier: MP:0012480
Synonyms: decreased amygdaloid area size; decreased amygdaloid body size; decreased amygdaloid complex size; decreased amygdaloid nucleus size; reduced amygdaloid area size; reduced amygdaloid body size
Parent terms: is a abnormal amygdala morphology

Genes whose perturbation gives this phenotype (2):
- Shank3 (SH3 and multiple ankyrin repeat domains 3): Shank3<tm2.2Yhj>/Shank3<tm2.2Yhj> PMID:27161151
- Trim67 (tripartite motif-containing 67): Trim67<tm1.2Slgu>/Trim67<tm1.2Slgu> PMID:29911180
